Transcription factor: HMG20A (high mobility group 20A)
Species: Homo sapiens
Database: ChEA3 tissue library, other lower GI
Content: genes co-expressed with the factor in samples of this tissue

Co-expressed genes (300):
CLNS1A, GSTA4, E2F3, TBPL1, TMEM237, OLA1, ZSCAN23, POLR3C, SLC39A9, TEX10, CEP57, BLMH, SCN5A, CREB5, MEX3A, TCEAL8, PIK3R3, HACD4, EXTL2, ZC4H2, NOL11, MTNAP1, RTKN2, CNRIP1, FANCB,
POGLUT2, SPATA7, SMARCA1, NSMAF, TSPYL5, EFNB3, ADAMTS19, RPS3A, TMEM218, SPDL1, MAGED4, MOXD1, KIF20A, FAM217B, TLE4, CPQ, SUPT20H, HEMK2, COMMD2, RNMT, PIAS1, BBS7, ZFAND1, CENPF, NREP,
SKA3, HACD3, CDC45, LDB2, WNK3, ROR1, TCEAL7, GEMIN5, TBC1D5, CENPP, LMAN2L, LDAH, KIF15, SH3BGRL, CDCA2, PSMG1, SNRNP40, HPSE2, KIAA1143, PFN2, TDRD3, INPP5F, JADE3, TMEM69, EXOG,
COG5, ZNF625, GDAP1, NPM1, KPNA2, INVS, PDS5B, CDK14, UBE3D, SYT1, TRA2B, CENPC, RRAGB, TUT4, RNGTT, E2F6, ESD, POFUT3, ERCC6L2, NLGN1, PRTFDC1, FUNDC1, OSBPL1A, ABITRAM, PRICKLE1,
NUSAP1, HSF2, ZCCHC7, MAGEH1, RNF20, GLRX3, NUDT10, TMEM131L, BRCA1, IFT52, STARD3NL, LMO4, CDKN3, CBX1, ITGB3BP, CTSC, RUNX1T1, URB2, QSER1, ZNF398, RFC3, ADAMTS12, EID3, PMAIP1, MRPS27,
CNOT4, AR, NNAT, ZNF286A, VEZF1, TRIM32, FANCL, CKAP2, WNT2, GMPS, ZNF346, BTF3L4, RAD51AP1, QPCT, CSTF3, CCDC102A, BBS9, CENPE, EGFL6, ZNF148, DTL, FAM162B, MIS18BP1, FKBP14, EZH2,
CHST10, ST6GALNAC3, FKBP7, COPS4, ELF2, RBMX, ASPM, TAF9B, ZNF138, HELLS, DCP2, DBF4, SKA2, PPAT, TTC3, CKAP5, RSL24D1, CCNB1IP1, DACH1, CSRNP3, WDR43, POLR1B, KLHL11, SENP1, RBPJ,
TOP2A, SUPT16H, ANKRD50, CBX5, TICRR, CIBAR1, KIF20B, SIRAL1, BBIP1, FRS2, NBEAP1, CDO1, OPN3, TMEM230, EXO1, COPG2, TET1, ANO4, FXR1, TWIST1, NDC1, MRPS30, TOMM20, TCF19, TMSB15B,
RP11-173G21.1, ZNF658, TSHZ3, COMMD10, LRP6, SKP2, ZNF334, RIC8B, BEND6, TIPRL, TRAM1L1, FASTKD2, TCF4, HDAC2, EPDR1, CNTLN, GOPC, CCNH, MBIP, AKR1E2, AZIN2, HIKESHI, MLH1, ATXN10, GPRASP3,
PIGF, EID1, VIPAS39, BUB1B, ZFR, EIF2AK4, TP53BP1, TGS1, CACNA1G, CCNB1, DDX20, FUBP1, USP46, CIP2A, ATAD2, PCDHB14, ZNF501, ZNF181, GABRA3, HLTF, WDR41, NCAPG2, OSTC, UTP25, MTERF4,
BOD1, TTC33, TCERG1, UNC5C, GDF11, MSANTD4, AFF3, GLT8D2, ARMCX5, DHX40, POLR3F, DLK2, TRIT1, UBE2T, ZNF532, NEMP2, LRRC17, UFSP2, PYGO1, SIMC1, MYNN, ASF1A, MED21, NPAT, EEF1AKMT2,
GABPB1, CCDC88A, ORC5, NPR2, ABRAXAS2, CRMP1, RNASEH2B, TUSC3, NUP155, DSEL, DPP6, VSTM4, SCD5, CEP170, PGAP1, ARL14EP, HSD17B12, RBL1, KLHL23, TPX2, TARS1, DPH5, TCF12, XPO4, CDC23
